GO term: membrane depolarization
Species: Homo sapiens
Database: Gene Ontology annotations
Description: The process in which membrane potential decreases with respect to its steady-state potential, usually from negative potential to a more positive potential. For example, the initial depolarization during the rising phase of an action potential is in the direction from the negative steady-state resting potential towards the positive membrane potential that will be the peak of the action potential.
Identifier: GO:0051899
Parent terms: is a regulation of membrane potential
Child terms with annotated genes: mitochondrial depolarization (3); membrane depolarization during action potential (28)
Aspect: biological process
Evidence codes: IBA biological aspect of ancestor; IDA direct assay; IEA electronic annotation; ISS sequence or structural similarity

Genes annotated directly (23):
- ADORA2A (adenosine A2a receptor): involved in, IEA
- ASIC3 (acid sensing ion channel subunit 3): involved in, IDA PMID:9744806
- BEST2 (bestrophin 2): involved in, ISS
- CAV1 (caveolin 1): involved in, ISS
- CHRNA10 (cholinergic receptor nicotinic alpha 10 subunit): involved in, IDA PMID:11752216; IBA; IEA
- CHRNA2 (cholinergic receptor nicotinic alpha 2 subunit): involved in, IDA PMID:22309577; IBA
- CHRNA3 (cholinergic receptor nicotinic alpha 3 subunit): involved in, IDA PMID:11044728; IDA PMID:22309577; IDA PMID:8663494; IBA
- CHRNA4 (cholinergic receptor nicotinic alpha 4 subunit): involved in, IDA PMID:22309577; IDA PMID:25869137; ISS; IBA
- CHRNA5 (cholinergic receptor nicotinic alpha 5 subunit): involved in, IDA PMID:8663494; IBA
- CHRNA7 (cholinergic receptor nicotinic alpha 7 subunit): involved in, IDA PMID:25002271
- CHRNA9 (cholinergic receptor nicotinic alpha 9 subunit): involved in, IDA PMID:11752216; IDA PMID:25282151; IBA; IEA
- CHRNB2 (cholinergic receptor nicotinic beta 2 subunit): involved in, IDA PMID:11044728; IDA PMID:22309577; IDA PMID:25002271; IDA PMID:25869137; 3 more
- CHRNB4 (cholinergic receptor nicotinic beta 4 subunit): involved in, IDA PMID:22309577; IDA PMID:8663494; IBA
- CNGB1 (cyclic nucleotide gated channel subunit beta 1): involved in, ISS (occurs in olfactory epithelial cell; part of detection of chemical stimulus involved in sensory perception of smell); IEA
- EDN1 (endothelin 1): involved in, IEA
- KMT2A (lysine methyltransferase 2A): involved in, IEA
- P2RX4 (purinergic receptor P2X 4): involved in, IDA PMID:9016352
- P2RX7 (purinergic receptor P2X 7): involved in, IDA PMID:9038151
- SCN1B (sodium voltage-gated channel beta subunit 1): involved in, IDA PMID:21051419
- SCN3B (sodium voltage-gated channel beta subunit 3): involved in, IDA PMID:21051419
- SCN5A (sodium voltage-gated channel alpha subunit 5): involved in, IDA PMID:14500339; IDA PMID:21051419; IDA PMID:21895525
- SLC6A4 (solute carrier family 6 member 4): involved in, ISS; IEA
- TRPC4 (transient receptor potential cation channel subfamily C member 4): involved in, ISS

Genes annotated directly: involved in, IBA (7):
CHRNA1, CHRNA6, CHRNB1, CHRNB3, CHRND, CHRNE, CHRNG

Complexes and other annotated entities (13):
- Neuronal nicotinic acetylcholine receptor complex, alpha2-beta4: involved in, IDA PMID:22309577
- Neuronal nicotinic acetylcholine receptor complex, alpha9: involved in, IDA PMID:25282151
- Neuronal nicotinic acetylcholine receptor complex, alpha3-beta2: involved in, IDA PMID:11044728
- Neuronal nicotinic acetylcholine receptor complex, alpha2-beta2: involved in, IDA PMID:22309577
- Neuronal nicotinic acetylcholine receptor complex, alpha3-alpha5-beta4: involved in, IDA PMID:8663494
- Neuronal nicotinic acetylcholine receptor complex, alpha9-alpha10: involved in, IDA PMID:11752216
- Neuronal nicotinic acetylcholine receptor complex, alpha4-beta4: involved in, IDA PMID:22309577
- Neuronal nicotinic acetylcholine receptor complex, alpha3-alpha5-beta2: involved in, IDA PMID:8663494
- Neuronal nicotinic acetylcholine receptor complex, 3xalpha4-2xbeta2: involved in, IDA PMID:25869137
- Neuronal nicotinic acetylcholine receptor complex, 2xalpha4-3xbeta2: involved in, IDA PMID:25869137
- Neuronal nicotinic acetylcholine receptor complex, alpha3-beta4: involved in, IDA PMID:22309577
- Neuronal nicotinic acetylcholine receptor complex, alpha7-beta2: involved in, IDA PMID:25002271
- Neuronal nicotinic acetylcholine receptor complex, alpha7: involved in, IDA PMID:25002271

Further genes annotated to more specific terms (28):
- ABL1 (ABL proto-oncogene 1, non-receptor tyrosine kinase)
- ANK2 (ankyrin 2)
- ANK3 (ankyrin 3)
- ATP1A2 (ATPase Na+/K+ transporting subunit alpha 2)
- ATP5IF1 (ATP synthase inhibitory factor subunit 1)
- CACNA1C (calcium voltage-gated channel subunit alpha1 C)
- CACNA1D (calcium voltage-gated channel subunit alpha1 D)
- CACNA1G (calcium voltage-gated channel subunit alpha1 G)
- CACNA2D1 (calcium voltage-gated channel auxiliary subunit alpha2delta 1)
- CACNB2 (calcium voltage-gated channel auxiliary subunit beta 2)
- CAMK2D (calcium/calmodulin dependent protein kinase II delta)
- CDKN2A (cyclin dependent kinase inhibitor 2A)
- HCN2 (hyperpolarization activated cyclic nucleotide gated potassium and sodium channel 2)
- HCN4 (hyperpolarization activated cyclic nucleotide gated potassium channel 4)
- KCNH2 (potassium voltage-gated channel subfamily H member 2)
- KCNJ2 (potassium inwardly rectifying channel subfamily J member 2)
- SCN10A (sodium voltage-gated channel alpha subunit 10)
- SCN11A (sodium voltage-gated channel alpha subunit 11)
- SCN1A (sodium voltage-gated channel alpha subunit 1)
- SCN2B (sodium voltage-gated channel beta subunit 2)
- SCN3A (sodium voltage-gated channel alpha subunit 3)
- SCN4B (sodium voltage-gated channel beta subunit 4)
- SCN8A (sodium voltage-gated channel alpha subunit 8)
- SCN9A (sodium voltage-gated channel alpha subunit 9)
- SLC8A1 (solute carrier family 8 member A1)
- SPTBN4 (spectrin beta, non-erythrocytic 4)
- TRPM4 (transient receptor potential cation channel subfamily M member 4)
- YWHAH (tyrosine 3-monooxygenase/tryptophan 5-monooxygenase activation protein eta)
